corticotropin-releasing hormone receptor activity (GO:0043404)
Homo sapiens, miEAA, GO Annotations indirect mature

microRNAs (1):
hsa-miR-335-5p
